Disease: Adrenal Gland Hyperfunction
Species: Homo sapiens
Database: DisGeNET, all sources
UMLS: C0001622
Class: Disease or Syndrome

Score 0.1 to 0.3 (1):
- POMC (proopiomelanocortin)

Score below 0.1, mostly text-mined (49):
- NR3C1 (nuclear receptor subfamily 3 group C member 1)
- HSD11B1 (hydroxysteroid 11-beta dehydrogenase 1)
- CYP11B1 (cytochrome P450 family 11 subfamily B member 1)
- GH1 (growth hormone 1)
- CRH (corticotropin releasing hormone)
- CYP11B2 (cytochrome P450 family 11 subfamily B member 2)
- IGF1 (insulin like growth factor 1)
- PRKACA (protein kinase cAMP-activated catalytic subunit alpha)
- PRKAR1A (protein kinase cAMP-dependent type I regulatory subunit alpha)
- VWF (von Willebrand factor)
- ARMC5 (armadillo repeat containing 5)
- ACP5 (acid phosphatase 5, tartrate resistant)
- BAG1 (BAG cochaperone 1)
- BDNF (brain derived neurotrophic factor)
- CETP (cholesteryl ester transfer protein)
- CHGA (chromogranin A)
- COX8A (cytochrome c oxidase subunit 8A)
- CPA1 (carboxypeptidase A1)
- CRHR1 (corticotropin releasing hormone receptor 1)
- CRP (C-reactive protein)
- CYP19A1 (cytochrome P450 family 19 subfamily A member 1)
- ACE (angiotensin I converting enzyme)
- F12 (coagulation factor XII)
- GABRA6 (gamma-aminobutyric acid type A receptor subunit alpha6)
- GIP (gastric inhibitory polypeptide)
- GIPR (gastric inhibitory polypeptide receptor)
- GNAS (GNAS complex locus)
- HMGCR (3-hydroxy-3-methylglutaryl-CoA reductase)
- NR4A1 (nuclear receptor subfamily 4 group A member 1)
- HSD3B1 (hydroxy-delta-5-steroid dehydrogenase, 3 beta- and steroid delta-isomerase 1)
- HSD3B2 (hydroxy-delta-5-steroid dehydrogenase, 3 beta- and steroid delta-isomerase 2)
- IL10 (interleukin 10)
- KCNJ5 (potassium inwardly rectifying channel subfamily J member 5)
- KRT5 (keratin 5)
- LEP (leptin)
- SERPINE1 (serpin family E member 1)
- PLG (plasminogen)
- PPARG (peroxisome proliferator activated receptor gamma)
- REN (renin)
- BRD2 (bromodomain containing 2)
- SLC6A4 (solute carrier family 6 member 4)
- SST (somatostatin)
- SULT2A1 (sulfotransferase family 2A member 1)
- PHLDA2 (pleckstrin homology like domain family A member 2)
- TWIST1 (twist family bHLH transcription factor 1)
- CD163 (CD163 molecule)
- SOST (sclerostin)
- LOC110673971
- LOC110673972
